Organism: Nakaseomyces glabratus CBS 138
Source: Gene Ontology annotations (part 1 of 2)
Aspect: molecular function
Further genes annotated only to more specific terms: 2576
Evidence codes: ND no data

Genes annotated directly: enables, ND (3023):
CAGL0K04103g, CAGL0M07854g, CAGL0M04257g, CAGL0C01155g, CAGL0D03938g, CAGL0L10736g, CWH43, CAGL0K05071g, CAGL0F08569g, PEX23B, FKS2, CAGL0G07645g, YAP3, CAGL0J02706g, CAGL0K03861g, CAGL0H01067g, CAGL0M12232g, CAGL0K12870g, CAGL0F02123g, CAGL0M03179g, CAGL0B03899g, CAGL0M10978g, CAGL0G09647g, CAGL0I10747g, CAGL0L12628g,
CAGL0J07590g, CAGL0A03608g, CAGL0K02981g, CAGL0K07315g, CAGL0M02409g, CAGL0F05247g, CAGL0L04708g, INN1, CAGL0E06050g, CAGL0H07425g, CAGL0M12551g, CAGL0H00286g, RDN58-1.4, CAGL0M04917g, CAGL0F05709g, SET6, CAGL0B01012g, PEX21, CAGL0M06105g, CAGL0J02904g, CAGL0M04521g, CAGL0M11473g, CAGL0M05291g, CAGL0J05346g, CAGL0I04136g,
CAGL0J09196g, CAGL0K03707g, CAGL0J02552g, CAGL0J09680g, CAGL0L08074g, CAGL0K06033g, CAGL0K08602g, CAGL0D04444g, CAGL0E02189g, CAGL0D05016g, TUP11, CAGL0J06534g, CAGL0K10164g, CAGL0C01969g, CAGL0A02409g, CAGL0J04620g, PEX32, CAGL0I09372g, CAGL0K09834g, CAGL0B01969g, CAGL0C00737g, CAGL0L01463g, CAGL0G00550g, CAGL0F01397g, CAGL0C00429g,
CAGL0K07007g, IMH1, CAGL0K02090r, CAGL0K12320g, CAGL0K00649g, CAGL0J11132g, CAGL0D01914g, CAGL0G00396g, CAGL0C00385g, CAGL0H04059g, CAGL0H01617g, CAGL0H05401g, CAGL0M12617g, CAGL0H07029g, CAGL0M11176g, CAGL0D06006g, CAGL0L03289g, CAGL0B02585g, CHS3B, CAGL0I05940g, CAGL0H10230g, ORI1, CAGL0E01111g, CAGL0F05445g, CAGL0I03014g,
CAGL0G03245g, CAGL0L00205g, LAF1, CAGL0D05346g, CAGL0G07062g, CAGL0M13695g, CAGL0B04587g, CAGL0B04191g, CAGL0J09746g, CAGL0D02288g, CAGL0F03949g, CAGL0H01353g, CAGL0I01936g, CAGL0L07898g, CAGL0G02882r, CAGL0L02233g, CAGL0D02266g, CAGL0L08822g, CAGL0J05247g, CAGL0J08756g, CAGL0L06248g, CAGL0L10230g, CAGL0H06677g, CAGL0M12166g, CAGL0D05852g,
CAGL0B02277g, CAGL0L03388g, CAGL0H09504g, CAGL0D06644g, CAGL0K09130g, CAGL0K04345g, CAGL0F00297g, RFM1, CAGL0J11528g, CAGL0M13651g, CAGL0G07040g, CAGL0D05742g, CAGL0K10230g, CAGL0G01408g, CAGL0K07502g, CAGL0L01045g, CAGL0M02123g, CAGL0G05489g, CAGL0H08063g, CAGL0F01859g, CAGL0H08690g, CAGL0C04785g, CAGL0K07183g, CAGL0L04818g, CAGL0C02805g,
PEX14, CAGL0J03883r, CAGL0I10516g, DEP1, CAGL0H10054g, CAGL0L12562g, CAGL0F02805g, CAGL0I01892g, CAGL0M02915g, CAGL0J10890g, CAGL0J08844g, CAGL0A01716g, CAGL0L00825g, CAGL0F04477g, CAGL0H07095g, CAGL0B04873g, CAGL0F06127g, CAGL0J05720g, CAGL0F03135g, CAGL0L04350g, CAGL0K10494g, CAGL0M12771g, CAGL0K00605g, CAGL0E02915g, CAGL0M07337g,
CAGL0J08613g, CAGL0G03399g, CAGL0H06809g, CAGL0K00385g, CAGL0A00231g, CAGL0K05063r, CAGL0J06292g, CAGL0E00715g, CAGL0I08151g, CAGL0J05456g, CAGL0K09350g, CAGL0G05896g, CAGL0M09669g, CAGL0A04807g, CAGL0G09317g, CAGL0B03443g, CIN5, CAGL0M07689r, CAGL0B02409g, CAGL0B03575g, CAGL0H04741g, CAGL0A03051g, CAGL0H01595g, CAGL0A02794g, RPS12,
CAGL0K04411g, CAGL0G08250g, CAGL0C00814g, CAGL0K09790g, CAGL0L04092g, CAGL0L11132g, CAGL0B04323g, IPI1, CAGL0H08541g, CAGL0K09218g, CAGL0E01573g, CAGL0G09196g, CAGL0B00748g, CAGL0J02068g, CAGL0K06501g, CAGL0A02651g, CAGL0D03278g, SDT1, CAGL0F08437g, MEC3, CAGL0H03839g, CAGL0J00803g, CAGL0M12144g, CAGL0D06028g, CAGL0M00946g,
CAGL0C04587g, CAGL0M03839g, CAGL0D04488g, IPI3, CAGL0A03080g, CAGL0G01881g, CAGL0M08932g, CAGL0K05335g, CAGL0M07986g, CAGL0M06897g, CAGL0M08074g, CAGL0I00572g, CAGL0M13057g, CAGL0K02145g, CAGL0L12716g, CAGL0G06842g, CAGL0F06693g, CAGL0E02805g, CAGL0J00759g, CAGL0H00308g, CAGL0K00891g, CAGL0I01848g, CAGL0F08503g, CAGL0J11000g, CAGL0B04499g,
DUG3, RCN1, CAGL0L01155g, SPT8, CAGL0M02937g, CAGL0F02541g, STV1, CAGL0H01771g, CAGL0A04499g, CAGL0J10978g, CAGL0L07194g, CAGL0L07238g, CAGL0I04620g, CAGL0K12210g, nup116, CAGL0B02651g, GAL83, CAGL0L09999g, CAGL0K08404g, CAGL0H06985g, CAGL0I10670g, CAGL0L06336g, CAGL0J09856g, CAGL0M01914g, CAGL0L07282g,
CAGL0M02640r, CAGL0A01584g, CAGL0G01012g, CAGL0L09020g, CAGL0H08195g, CAGL0G06930g, CAGL0B03091g, CAGL0M05269g, CAGL0M09845g, CAGL0A00649g, CAGL0A02618g, CAGL0I10428g, CAGL0F04785g, CAGL0J02838g, CAGL0A00627g, CAGL0G02387g, CAGL0H00341r, CAGL0B01331g, CAGL0G07799g, CAGL0I00396g, CAGL0G06182g, CAGL0M00968g, CAGL0G03993g, CAGL0J11088g, CAGL0L11990g,
CAGL0D05522g, CAGL0F05819g, CAGL0J06732g, CAGL0M10417g, CAGL0K02893g, RPM2, CAGL0M11242g, CAGL0H03773g, CAGL0L10824g, CAGL0F07931g, CAGL0H04873g, CAGL0A01067g, CAGL0L04158g, CAGL0A01155g, CAGL0L06028g, MET8, CAGL0E06402g, CAGL0J08228g, CAGL0E01661g, MATalpha1, BRE2, CAGL0M10351g, CAGL0G07667g, CAGL0A02145g, CAGL0F04653g,
CAGL0H00484g, CAGL0J01936g, CAGL0L05544g, CAGL0M09229g, CAGL0D02816g, CAGL0G03377g, FPR4, CAGL0I02728g, CAGL0E04664g, CAGL0F03619g, CAGL0H03949g, CAGL0L04114g, CAGL0H06941g, CAGL0G03729g, CAGL0A04235g, CAGL0D01232g, SSR1, CAGL0D00572g, CAGL0J04378g, CAGL0I00330g, PEX21B, CAGL0A02882g, CAGL0K10956g, SIR3, CAGL0K01961r,
CAGL0H05764g, CAGL0G09603g, CAGL0A04741g, CAGL0L05940g, CAGL0J09482g, CAGL0F06600r, CAGL0K12936g, CAGL0B00396g, CAGL0H08217g, CAGL0G01122g, CAGL0M10912g, CAGL0E03806g, CAGL0H07469g, CAGL0I08063g, CAGL0J07854g, CAGL0D03388g, CAGL0C02629g, CAGL0K03619g, CAGL0C01375g, CAGL0F06567g, CAGL0E04312g, CAGL0E05830g, CAGL0I06358g, CAGL0K00737g, CAGL0L09251g,
CAGL0J06050g, CAGL0M08030g, CAGL0D03806g, CAGL0K10142g, CAGL0E01089g, CAGL0M04081g, CAGL0L08404g, CAGL0G00462g, CAGL0G08668g, CAGL0J07700g, CAGL0J04180g, CAGL0H06501g, CAGL0K07161g, CAGL0J03806g, CAGL0E00803g, CAGL0H02431g, CAGL0I07491g, PIL1, CAGL0D05324g, CAGL0F07535g, CAGL0L08646g, CAGL0J03014g, FIS1, CAGL0K05731g, CAGL0K07348g,
CAGL0H08910g, RDN5-1.5, CAGL0M05599g, LAC1, CAGL0J03190g, CAGL0F06391g, CAGL0F08855g, CAGL0K01067g, CAGL0E06512g, CAGL0I07689g, CAGL0G04807g, CAGL0L06072g, CAGL0G08888g, CAGL0K02101g, CAGL0J01111g, CAGL0K12078g, CAGL0L05280g, CAGL0M00440g, CAGL0F02365g, SMD2, CAGL0F08943g, CAGL0L05500g, CAGL0M13915g, CAGL0L12320g, CAGL0I06853g,
CAGL0B03531g, CAGL0F07513g, CAGL0M09449g, CAGL0I07711g, CAGL0H01859g, CAGL0F01925g, CAGL0K07271g, PEX13, CAGL0J04950g, CAGL0J10714g, CAGL0I08107g, CAGL0E00429g, CAGL0I07546r, CAGL0M10043g, CAGL0K05423g, CAGL0J11044g, CAGL0K09592g, CAGL0B04719g, CAGL0F05687g, EGT2, RKI1, CAGL0H04895g, CAGL0J00319g, ERG28, CAGL0K08228g,
CAGL0K08096g, CAGL0A02134g, CAGL0F06985g, CAGL0G01320g, CAGL0L05698g, CAGL0F06765g, CAGL0K05599g, CAGL0J03498g, CAGL0C00451g, CAGL0H02453g, CAGL0G07711g, CAGL0L02563g, GEA2, CAGL0L11572g, CAGL0C03384r, CAGL0C05203g, CAGL0E06600g, CAGL0L07128g, CAGL0J00473g, CAGL0D05318g, CAGL0I04818g, CAGL0L12144g, CAGL0M03047g, CAGL0B04279g, CAGL0B00946g,
CAGL0H10384g, CAGL0F00341g, CAGL0K10296g, CAGL0L03718g, CAGL0C02233g, CAGL0D01342g, CAGL0L02761g, CAGL0G04015g, CAGL0D06468g, CAGL0M00352g, CAGL0G02013g, CAGL0M08206g, CAGL0F03113g, CRN1, CTF19, CAGL0M10235g, CAGL0H02035g, CAGL0I07161g, CAGL0L05626g, CAGL0K01419g, MRP10, CAGL0L05060g, CAGL0D03740g, CAGL0A03190g, CAGL0H05225g,
CAGL0J05588g, CAGL0A03058g, CAGL0H06589g, CAGL0G10153g, CAGL0F01573g, CAGL0G01562g, ERV29, CAGL0F00627g, CAGL0L04730g, CAGL0E01199g, CAGL0L07832g, CAGL0L06556g, CAGL0I00638g, CAGL0M09339g, CAGL0M12925g, CAGL0M05181g, CAGL0I10604g, CAGL0J07480g, CYC8, CAGL0I04488g, CAGL0M05445g, CAGL0L10989r, CAGL0M02893g, CAGL0I04928g, AFT1,
CAGL0F02497g, CAGL0K03223g, CAGL0F04367g, RME1, CAGL0F05225g, CAGL0H00418g, CAGL0H02057g, CAGL0E04884g, CAGL0H09042g, CAGL0H00572g, CAGL0K11770g, CAGL0K03459g, CAGL0L05786g, CAGL0D00374g, CAGL0L02409g, CAGL0L04796g, CAGL0M01870g, SCP120, CAGL0D00869g, CAGL0F05379g, CAGL0G04653g, CAGL0J06374g, CAGL0I06116g, CAGL0M11066g, EPA20,
CAGL0B01144g, CAGL0E02937g, CAGL0G07469g, CAGL0G04345g, CAGL0K07876g, EPA2, CAGL0I08415g, CAGL0H00891g, CAGL0D01782g, CAGL0C04433g, CAGL0L01573g, CAGL0L03333g, CAGL0H01573g, AWP1, CAGL0C02123g, CAGL0H03003g, CAGL0H05577g, CAGL0F02277g, CAGL0F03465g, CAGL0K11792g, VPS38, CAGL0L06512g, CAGL0J02156g, GDB1, CAGL0G09955g,
CAGL0L07084g, CAGL0H08866g, CAGL0G05951r, CAGL0J03278g, CAGL0I09218g, CAGL0D00924g, CAGL0M09185g, CAGL0G03531g, CAGL0K07898g, MED16, CAGL0K07436g, CAGL0L09779g, CAGL0J05896g, CAGL0M12969g, CAGL0K02277g, CAGL0E03872g, CAGL0F01199g, CAGL0K11374g, CAGL0G05445g, CAGL0E04972g, CAGL0F02827g, CAGL0L08162g, CAGL0I05764g, CAGL0M12254g, CAGL0F05005g,
CAGL0M12727g, CAGL0G00682g, CAGL0M11154g, CAGL0G03773g, CAGL0F02849g, CAGL0M01232g, CAGL0A03300g, CAGL0M00836g, CAGL0I06534g, CAGL0G09119g, CAGL0B02145g, CAGL0K06061g, CAGL0F05329g, GRE2(A), CAGL0L03223g, CAGL0M13563g, CAGL0B02255g, CAGL0E04928g, CAGL0J02750g, CAGL0K05247g, CAGL0A03036g, CAGL0I02860g, CAGL0L04862g, CAGL0M12386g, CAGL0K07920g,
CAGL0M10109g, CAGL0M10285g, CAGL0J05522g, CAGL0I07381g, CAGL0H09306g, CAGL0I06446g, CAGL0G09229g, LDB17, CAGL0J06226g, CAGL0H06435g, CAGL0G06820g, CAGL0G01738g, CAGL0L04642g, CAGL0J10450g, CAGL0L08888g, TRP5, CAGL0B03883g, CAGL0G01760g, CAGL0K04807g, CAGL0L07414g, CAGL0H06721g, CAGL0M11814g, CAGL0I05610g, CAGL0G05830g, CAGL0G06468g,
CAGL0G08019g, CAGL0B03201g, CAGL0D03762g, CAGL0J00385g, CAGL0M09636g, CAGL0K09416g, CAGL0K11616g, CAGL0J08184g, CAGL0I08767g, CAGL0E01991g, CAGL0M04620g, CAGL0M05313g, CAGL0C02387g, CAGL0H08481g, ITS1, CAGL0A01650g, PHO86, CAGL0M07722g, CAGL0L02695g, CAGL0K10582g, CAGL0H05819g, CAGL0M04939g, CAGL0M13321g, CAGL0J12067g, CAGL0F03003g,
CAGL0M10395g, CAGL0F03179g, CAGL0E02739g, CAGL0I10582g, FEN1, CAGL0I06556g, CAGL0I03674g, CAGL0M11550g, RIB5, CAGL0G03135g, CAGL0G03003g, CAGL0F00583g, CAGL0F06831g, CAGL0E05236g, CAGL0C02651g, CAGL0F01815g, CAGL0M09383g, CAGL0H07689g, CAGL0I02596g, AWP4, CAGL0E05302g, CAGL0B01639g, CAGL0J09922g, CAGL0I00770g, CAGL0B03465g,
CAGL0A02365g, CAGL0L05720g, HYM1, CAGL0B04213g, CAGL0C01617g, CAGL0M06633g, CAGL0L07018g, CAGL0J01309g, CAGL0E06336g, CAGL0K01265g, CAGL0E05456g, CAGL0G05544g, CAGL0H04037g, CAGL0I05874g, CAGL0B01705g, CAGL0F08558r, CAGL0G06996g, CAGL0F04917g, CAGL0K10912g, CAGL0J00275g, PEX3, CAGL0C02409g, CAGL0K00583g, HAP4, CAGL0F07623g,
SNF7, CAGL0D00704g, CAGL0L04048g, CAGL0C02959g, CAGL0I04015r, CAGL0H09108g, CAGL0G07881g, RDN5-1.6, CAGL0G07557g, CAGL0M02453g, KRE9, CAGL0L02255g, CAGL0K07381g, FUR1, CAGL0K08030g, CAGL0J06270g, CAGL0J00957g, ATG17, CAGL0H07447g, CAGL0K03663g, CAGL0A01474g, CAGL0M09064g, CAGL0I02376g, CAGL0H07183g, CAGL0A04257g,
CAGL0A02024g, CAGL0I02904g, CAGL0E04433r, CAGL0L11440g, CAGL0A03564g, SST2, CAGL0K10428g, CAGL0L09933g, CAGL0K12254g, CAGL0M05819g, CAGL0H03047g, CAGL0C03487g, CAGL0L01485g, CAGL0K10879g, DID4, CAGL0H01089g, CAGL0F08591g, PHO88, CAGL0B03608g, CAGL0L09471g, CAGL0L03201g, CAGL0I00550g, CAGL0K10934g, CAGL0I01958g, CAGL0L02013g,
CAGL0M01892g, CAGL0K08046r, CAGL0M04455g, CAGL0L04994g, CAGL0C04829g, CAGL0J05302g, CAGL0L10340g, CAGL0A03828g, SOL3, CAGL0I04378g, CAGL0C01639g, CAGL0B00308g, SYN8, CAGL0L13222g, CAGL0J08998g, CAGL0L09669g, CAGL0B03245g, CAGL0I06028g, CYS4, CAGL0J11550g, CAGL0L05522g, MFalpha, CAGL0I03168g, CAGL0F04851g, CAGL0K07854g,
CAGL0K11660g, CAGL0J01800g, MSN5, CAGL0G09537g, CAGL0M09757g, CAGL0K05775g, CAGL0C02079g, CAGL0M12056g, RSP5, CAGL0L12914g, CAGL0E01067g, CAGL0I03564g, CAGL0H08393g, SAH1, CAGL0L02959g, ATG14, CAGL0L11704g, TUP1, CAGL0E00539g, CAGL0E04906g, CAGL0K06523g, CAGL0M11352g, CAGL0F01683g, PST1, CAGL0A02255g,
CAGL0F05929g, CAGL0M08118g, CAGL0H00209g, CAGL0J08459g, CAGL0K08976g, CAGL0E03564g, CAGL0I09834g, CAGL0J05104g, CAGL0L00227g, CAGL0C00539g, CAGL0L10428g, CAGL0L01969g, AWP3a, CAGL0H04565g, CAGL0M06237g, CAGL0F06787g, CAGL0M10934g, CAGL0G06578g, CAGL0M13387g, CAGL0L11968g, CAGL0K02211g, CAGL0K02189g, CAGL0I10725g, CAGL0K06083g, CAGL0J08822g,
CAGL0L04836g, AWP2, CAGL0H05247g, CAGL0B00374g, CAGL0M04697g, CAGL0A00385g, CAGL0L07546g, CAGL0C02101g, CAGL0K12782g, CAGL0F00407g, CAGL0L08382g, CAGL0F04543g, CAGL0G03113g, CAGL0L08866g, CAGL0C00583g, CAGL0G03751g, CAGL0I04092g, CAGL0F05423g, CAGL0D01144g, CAGL0L00737g, CAGL0M04213g, CAGL0M03883g, CAGL0K12386g, CAGL0E04290g, CAGL0J08547g,
CAGL0M09427g, CAGL0L04686g, ITS2, CAGL0K00341g, CAGL0L01067g, CAGL0L10043g, CAGL0E05368g, CAGL0L12540g, CAGL0F07359g, CAGL0H07161g, CAGL0M03399g, CAGL0J05698g, CAGL0K06545g, RPN10, CAGL0C03432r, CAGL0F04807g, CAGL0A04169g, HPT1, CAGL0J01994r, CAGL0J11330g, DIP5, CAGL0L07986g, HLP, CAGL0L10252g, CAGL0F02871g,
CAGL0M10703g, CAGL0H03069g, CAGL0L03564g, PWP7, CAGL0J06358g, CAGL0E04136g, CAGL0E02673g, CAGL0K07111g, CAGL0I04125g, CAGL0E03069g, CAGL0M05841g, CAGL0F09009g, CAGL0L06050g, CAGL0J00781g, CAGL0H02871g, CAGL0A04675g, CAGL0L08103r, CAGL0M09801g, CWH41, CAGL0L00561g, CAGL0B01991g, CAGL0F04213g, CAGL0L04202g, CAGL0M13123g, FLO8,
CAGL0I02178g, CAGL0J04862g, CAGL0K10824g, CAGL0G06886g, CAGL0M07832g, CAGL0F01221g, PDI1, CAGL0G09262g, CAGL0I05918g, RAD50, COG6, RDN25-1.7, CAGL0D05082g, CAGL0G05247g, CAGL0H00264g, CAGL0J04774g, CAGL0M07678g, NAS6, TLC1, CAGL0K06721g, CAGL0L03025g, CAGL0A04697g, CAGL0M07942g, CAGL0E00891g, CAGL0K04191g,
CAGL0E03476g, CAGL0I08041g, CAGL0G03707g, CAGL0K11253g, JJJ1, CAGL0G01342g, CAGL0L08547g, CAGL0G03949g, CAGL0L06424g, CAGL0C00671g, CAGL0M12749g, CAGL0I08569g, CAGL0K08646g, CAGL0A04367g, CAGL0E04950g, CAGL0I05962g, CAGL0H04301g, CAGL0D03872g, KES1, CAGL0F06589g, CAGL0I04334g, CAGL0A03410g, CAGL0K06589g, CAGL0G06864g, CAGL0J04092g,
CAGL0G02497g, CAGL0I08745g, CAGL0G04939g, CAGL0M02013g, CAGL0D00418g, CAGL0H03311g, CAGL0D06710g, CAGL0B04763g, CAGL0M07491g, CAGL0K01023g, CAGL0K04521g, CAGL0B04455g, CAGL0I07953g, CAGL0H08261g, CAGL0M07687r, CAGL0A02299g, EPA10, CAGL0I02068g, CAGL0K10098g, CAGL0D05874g, CAGL0G03355g, CAGL0D05654g, ATG16, CAGL0K00627g, RDN18-1.4,
CAGL0J03982g, CAGL0G02871g, CAGL0J10076g, CAGL0F02475g, CAGL0D02222g, CAGL0I04114g, CAGL0M04411g, CAGL0A04191g, CAGL0F08833g, CAGL0F03531g, CAGL0L06314g, CAGL0K07175r, CAGL0J00737g, CAGL0B03855g, CAGL0K06127g, CAGL0K01573g, CAGL0K07678g, CAGL0J08778g, CAGL0M04015g, CAGL0M04125g, CAGL0F00319g, CAGL0B01875g, CAGL0E02827g, CAGL0L13156g, CAGL0L11418g,
CAGL0M06889r, CAGL0J05830g, CAGL0G09152g, RIF1, CAGL0A03388g, CAGL0L08734g, CAGL0I07821g, CAGL0A02343g, CAGL0I02772g, RDN58-1.8, EPA22, CAGL0M00418g, CAGL0G01166g, CAGL0G04169g, CAGL0G07931g, CAGL0M06479g, CAGL0H09328g, CAGL0J07953r, CAGL0J09636g, OSH2, CAGL0F00715g, CAGL0J11176g, CAGL0K04213g, CAGL0E00869g, CAGL0M12815g,
CAGL0J04796g, DUR3, CAGL0A03168g, CAGL0K08690g, CAGL0M01804g, CAGL0E04268g, CAGL0H02189g, CAGL0L06710g, DOS1, CAGL0L13244g, CAGL0K04059g, CAGL0F08481g, CAGL0H04785g, CAGL0B04543g, CAGL0I09988g, KNH1, CAGL0J00935g, CAGL0G06314g, CAGL0M00308g, CAGL0F01881g, SKT5, CAGL0G08800g, CAGL0M12683g, CAGL0J04510g, CAGL0J03168g,
CAGL0L03685r, CAGL0M13981g, CAGL0J01485g, CAGL0M06699g, CAGL0M05115g, CAGL0F07007g, CAGL0M09207g, CAGL0J08866g, CAGL0K07139g, CAGL0F03817g, CAGL0G07315g, CAGL0J02640g, CAGL0M13079g, CAGL0B04697g, CAGL0J11066g, CAGL0J11264g, CAGL0D04510g, EPA9, CAGL0M06882r, ASN2, CAGL0L06182g, CAGL0F06479g, CAGL0I02992g, CAGL0J10560g, CAGL0F02453g,
CAGL0L00627g, RDN58-1.3, CAGL0E04246g, CAGL0D04950g, CAGL0I03652g, MMM1, CAGL0F05665g, RHR2, CAGL0E00407g, CAGL0E04774g, TMN2, CAGL0L05984g, CAGL0M01100g, CAGL0G07188g, CAGL0M08382g, CAGL0B03333g, CAGL0L01831g, PEX29, CAGL0L11308g, CAGL0F01177g, CAGL0C01661g, CAGL0H10582g, SUE1, CAGL0G05159g, RDN25-1.3,
SHE9, CAGL0H01111g, CAGL0K01353g, CAGL0K10032g, CAGL0J10054g, CAGL0F08767g, CAGL0F03795g, CAGL0G00902g, CCC1, CAGL0J10626g, BIG1, CAGL0I07315g, CAGL0L10318g, CAGL0J05434g, EMG1, CAGL0H04015g, CAGL0H00737g, CAGL0K09372g, CAGL0D06622g, CAGL0L06374g, CAGL0A04103g, CAGL0F02948r, CAGL0K01287g, CAGL0C03465g, CAGL0E05698g,
CAGL0K02739g, CAGL0J05390g, CAGL0E03828g, CAGL0J07106g, CAGL0G02959g, CAGL0D04202g, CAGL0K00275g, CAGL0K01177g, CAGL0J04664g, CAGL0J05324g, CAGL0M09317g, CAGL0H10164g, CAGL0C04895g, CAGL0K06413g, CAGL0C03201g, CAGL0I10406g, CAGL0G03487g, MKS1, CAGL0F00275g, CAGL0E02519g, CAGL0M13266g, CAGL0M07766g, CAGL0L01529g, GAS4, CAGL0I08877g,
CAGL0A04389g, CAGL0I01606g, CAGL0H02783g, CAGL0K11814g, VPS30, CAGL0M09999g, SSK1, CAGL0K08998g, CAGL0L05192g, CAGL0M11462g, CAGL0G08910g, CAGL0C05461g, CAGL0E05632g, CAGL0K12100g, CAGL0H01947g, CAGL0J05742g, PEX22, CAGL0A00715g, CAGL0G05329g, CAGL0G02827g, PEP12, CAGL0B02816g, CAGL0I02310g, CAGL0F06875g, CAGL0A00781g,
CAGL0G07128g, CAGL0F03421g, CAGL0J00517g, CAGL0M11990g, CAGL0C00407g, CAGL0J07172g, PWP6, CAGL0J05654g, CAGL0F02255g, CAGL0M13673g, CAGL0J05258g, TIM54, CAGL0M00704g, CAGL0L09361g, CAGL0L01199g, ECM33, CAGL0J11847r, SWD1, PUP2, CAGL0G09933g, CAGL0C03553g, CAGL0M00396g, CAGL0I05324g, CAGL0A01606g, CAGL0F06633g,
LYS9, CAGL0E00957g, CAGL0I10010g, CAGL0D00616g, CAGL0E04070g, CAGL0G04697g, CAGL0H09636g, CAGL0E04708g, CAGL0F06215g, CAGL0L04224g, CAGL0B02035g, CAGL0H04290g, CAGL0M09020g, CAGL0L08140g, GCN3, CAGL0J07986g, CAGL0I06226g, CAGL0E02409g, MRPL4, CAGL0F04697g, CAGL0K11341g, CAGL0M04477g, APQ12, CAGL0M03487g, CAGL0F01595g,
CAGL0M00198g, CAGL0F04719g, CAGL0G00836g, CAGL0K11638g, CAGL0I05852g, MIF2, CAGL0I01518g, CAGL0G08602g, PGK1, PHO91, CAGL0I09416g, CAGL0J03080g, CAGL0F07172g, CAGL0F06149g, CAGL0G08426g, CAGL0M07183g, CAGL0B02860g, CAGL0I07997g, CAGL0K08712g, CAGL0C05071g, CAGL0F03751g, CAGL0L06160g, CAGL0F05181g, CAGL0M00726g, CAGL0F01639g,
CAGL0K12452g, CAGL0I07777g, CAGL0I06270g, CAGL0K11946g, CAGL0L10362g, CAGL0K08140g, CAGL0L01265g, CAGL0M03069g, CAGL0L07040g, CAGL0L10879r, PEX23, CAGL0K10648g, CAGL0K03839g, CAGL0A03212g, CAGL0F04191g, CAGL0K08492g, RER1, SIR4, CAGL0E04554g, CAGL0H03597g, CAGL0D02794g, CAGL0K04323g, RDN58-1.5, CAGL0K12067r, RDN18-1.5,
CAGL0E00737g, CAGL0M06017g, CAGL0K04433g, CAGL0H10450g, CAGL0L01705g, CAGL0A00341g, CAGL0E03025g, CAGL0F03971g, CAGL0G02695g, CAGL0J00891g, AWP9, CAGL0G00297g, CAGL0J07414g, CAGL0I07969g, CAGL0F01991g, CAGL0H09812g, CAGL0L00979g, CAGL0H03416r, CAGL0H10362g, EPA8, CAGL0M08338g, CAGL0L07942g, CAGL0G05005g, CAGL0C02607g, CAGL0D01496g,
CAGL0I10494g, CAGL0D02376g, CAGL0J02046g, CAGL0M11110g, CAGL0J10179g, CAGL0E00495g, CAGL0L02145g, CAGL0D00594g, CAGL0G06094g, CAGL0I02002g, CAGL0I01364g, CAGL0C01859g, PEX19, CAGL0K09240g, CAGL0C05445g, CAGL0D05104g, CAGL0G03509g, RDN25-1.6, CAGL0K04829g, CAGL0F08701g, EPA16, SNF5, CAGL0E05786g, CAGL0E05016g, CAGL0B03949g,
CAGL0C05511g, CAGL0H02101g, CAGL0L13046g, CAGL0H02475g, CAGL0F05907g, CAGL0K00121g, CAGL0A04037g, CAGL0H03410r, CAGL0F04015g, CAGL0E00231g, PRO3, CAGL0I02827g, CAGL0F01969g, CAGL0C02519g, CAGL0A02772g, CAGL0G02629g, ECM4, CAGL0M01386g, CAGL0J03916g, CAGL0K10076g, CAGL0M06127g, CAGL0L06534g, CAGL0M00792g, CAGL0J02222g, YBP1,
CAGL0G08492g, CAGL0G00099g, CAGL0A02673g, CAGL0C03762g, CAGL0J03630g, CAGL0C04763g, CAGL0L08800g, OAZ1, CAGL0E03498g, CAGL0F08811g, CAGL0E05192g, MIG1, CAGL0B00792g, CAGL0E04180g, CAGL0L05566g, CAGL0A02981g, CAGL0J02398g, CAGL0K12892g, CAGL0H10494g, CAGL0H09130g, CAGL0C01485g, ATP22, CAGL0B03377g, CAGL0A04543g, CAGL0I08701g,
CAGL0K09306g, RDN18-1.8, CAGL0L01793g, CAGL0H04323g, GCY1, CAGL0J06974g, CAGL0F07975g, PEX24, CAGL0L08316g, CAGL0I04466g, CAGL0H06237g, CAGL0J01397g, AWP13, CAGL0I05434g, CAGL0D00627r, CAGL0D05500g, CAGL0D01760g, CAGL0B00572g, CAGL0M08734g, CAGL0G04543g, CAGL0C01815g, CAGL0J10538g, CAGL0M06259g, CAGL0B00715g, CAGL0L08008g,
CAGL0M10197g, CAGL0H01661g, CAGL0C04933g, CAGL0D01837g, CAGL0F03575g, CAGL0K11484g, RDN18-1.2, CAGL0G05654g, CAGL0L04510g, CAGL0I06402g, CAGL0H04587g, EPA12, STE50, CAGL0L12166g, CAGL0G04125g, CAGL0I06963g, RDN5-1.8, CAGL0M03685g, CAGL0E02079g, CAGL0D04928g, CAGL0M02563g, VPH2, GLM4, CAGL0D03960g, CAGL0M03927g,
CAGL0L11462g, CAGL0L08448g, CAGL0B01188g, CAGL0F05841g, CAGL0M11264g, CAGL0K08118g, CAGL0J02090g, CAGL0J04840g, CAGL0M10681g, RDN5-1.4, CAGL0I09526g, CAGL0M08272g, CAGL0I06314g, CAGL0F00737g, CAGL0K07293g, CAGL0J06666g, CAGL0K01881g, CAGL0L03355g, CAGL0J09284g, CAGL0L02079g, HIR3, CAGL0H09020g, CAGL0G05918g, CAGL0I10472g, CAGL0A02838g,
CAGL0L13178g, CAGL0J02354g, CAGL0J01958g, CAGL0M07117g, SCL1, CAGL0K05621g, CAGL0M00924g, CAGL0J00253g, CAGL0M13035g, CAGL0K07942g, CAGL0L00473g, CAGL0J08569g, CAGL0D01254g, EPA21, CAGL0E03201g, CAGL0E05984g, CAGL0H00913g, CAGL0K03751g, CAGL0M02805g, CAGL0L06644g, CAGL0M09603g, CAGL0A01193g, CAGL0K04785g, CAGL0K06391g, CAGL0K04653g,
CAGL0L12518g, CAGL0L12012g, CAGL0M10307g, CAGL0C02541g, CAGL0D03410g, CAGL0K09108g, CAGL0D02761g, TRP2, VPS24, CAGL0M12452g, CAGL0H09966g, CAGL0C04719g, CAGL0H07953g, CAGL0I04664g, CAGL0C03784g, CAGL0I03608g, CAGL0B02321g, CAGL0M13629g, CAGL0C01441g, CAGL0J04004g, CAGL0G01672g, SHO1, CAGL0B00968g, CAGL0C01309g, CAGL0I01474g

GO term: molecular_function
A molecular process that can be carried out by the action of a single macromolecular machine, usually via direct physical interactions with other molecular entities. Function in this sense denotes an action, or activity, that a gene product (or a complex) performs.
Identifier: GO:0003674
Synonyms: molecular function
Child terms with annotated genes: cytoskeletal motor activity (9); catalytic activity (1226); signal sequence receptor activity (5); structural molecule activity (87); transporter activity (185); binding (1627); electron transfer activity (16); antioxidant activity (14); protein folding chaperone (23); translation regulator activity (1); molecular transducer activity (3); molecular adaptor activity (257); molecular function regulator activity (74); molecular carrier activity (24); transcription regulator activity (111); general transcription initiation factor activity (19); molecular sequestering activity (2); fusogenic activity (1); ATP-dependent activity (180); RNA folding chaperone (1); protein-containing complex destabilizing activity (1); translation factor activity (17)
